Cell type: Dedifferentiation adipocyte, Adipose tissue
Species: Homo sapiens
Database: CellMarker 2.0
Cell Ontology: CL:0000136
Papers: [The cellular plasticity of human adipocytes]. Zhonghua zheng xing wai ke za zhi = Zhonghua zhengxing waike zazhi = Chinese journal of plastic surgery 2011 (PMID 21548390)
Tissue: Adipose tissue
Condition: normal

Marker genes (6):
- CD34 (CD34 molecule): experiment (PMID 21548390)
- HLA-ABC: experiment (PMID 21548390)
- VCAM1 (vascular cell adhesion molecule 1): reported as CD106; experiment (PMID 21548390)
- CD44 (CD44 molecule (IN blood group)): experiment (PMID 21548390)
- PTPRC (protein tyrosine phosphatase receptor type C): reported as CD45; experiment (PMID 21548390)
- ITGB1 (integrin subunit beta 1): reported as CD29; experiment (PMID 21548390)
